Relations of Homo sapiens NKG7 in curated interaction databases, through Pathway Commons

NKG7 interacts with AGTRAP (IntAct/BioGRID) [PMID 25416956, 32296183]; AMIGO1 (IntAct/BioGRID) [PMID 32296183]; AQP6 (IntAct/BioGRID) [PMID 32296183]; ARL13B (IntAct/BioGRID) [PMID 32296183]; ATP6AP2 (IntAct/BioGRID) [PMID 32296183]; BAMBI (IntAct/BioGRID) [PMID 32296183]; CD53 (IntAct/BioGRID) [PMID 32296183]; CD79A (IntAct/BioGRID) [PMID 32296183]; CLDN7 (IntAct/BioGRID) [PMID 32296183]; CLEC2D (IntAct/BioGRID) [PMID 32296183]; CLEC4E (IntAct/BioGRID) [PMID 32296183]; CLSTN3 (IntAct/BioGRID) [PMID 32296183]; CREB3 (IntAct/BioGRID) [PMID 21516116, 31515488]; EBP (IntAct/BioGRID) [PMID 32296183]; EDA2R (IntAct/BioGRID) [PMID 32296183]; ERGIC3 (IntAct/BioGRID) [PMID 32296183]; FAM210B (IntAct/BioGRID) [PMID 32296183]; FFAR2 (IntAct/BioGRID) [PMID 32296183]; FNDC9 (IntAct/BioGRID) [PMID 32296183]; GJA5 (IntAct/BioGRID) [PMID 32296183]; GORAB (IntAct/BioGRID) [PMID 21988832]; GPX8 (IntAct/BioGRID) [PMID 32296183]; ISLR2 (IntAct/BioGRID) [PMID 32296183]; KLRC1 (IntAct/BioGRID) [PMID 32296183]; LHFPL5 (IntAct/BioGRID) [PMID 32296183].
NKG7 interacts with LMNA (BioGRID) [PMID 24623722]; MEP1B (IntAct) [PMID 27180358]; MFSD6 (IntAct/BioGRID) [PMID 32296183]; MGST3 (IntAct/BioGRID) [PMID 32296183]; MS4A3 (IntAct/BioGRID) [PMID 32296183]; MSR1 (IntAct/BioGRID) [PMID 25416956, 31515488, 32296183]; MUC1 (IntAct/BioGRID) [PMID 32296183]; OPRK1 (IntAct/BioGRID) [PMID 32296183]; PEX12 (IntAct/BioGRID) [PMID 32296183]; RAMP1 (IntAct/BioGRID) [PMID 32296183]; RNF24 (IntAct/BioGRID) [PMID 32296183]; SLC18A2 (IntAct/BioGRID) [PMID 32296183]; SLC30A8 (IntAct/BioGRID) [PMID 32296183]; STOM (IntAct/BioGRID) [PMID 32296183]; STX1A (IntAct/BioGRID) [PMID 32296183]; TLCD4 (IntAct/BioGRID) [PMID 32296183]; TMEM106C (IntAct/BioGRID) [PMID 32296183]; TMEM130 (IntAct/BioGRID) [PMID 32296183]; TMEM139 (IntAct/BioGRID) [PMID 32296183]; TMEM80 (IntAct/BioGRID) [PMID 32296183]; TMEM88 (IntAct/BioGRID) [PMID 32296183].